Gene list: HS578T
Species: Homo sapiens
Database: Harmonizome dataset BioGPS Cell Line Gene Expression Profiles
Set type: cell line
Association: gene-cell line associations by differential expression of gene across cell lines
Measurement: gene expression by microarray

High expression (514):
KALRN OLFML3 CCDC81 HIC1 ADGRA2 DGKI OLFML2B FGF5 SLC28A3 COX7A1 SCARA3 ZFPM2 ACTG2 SLC6A9 MXRA8 COL16A1 ASPN LMOD1 CD248 CCN4 VCPIP1 GRIK2 TNFRSF10D COL5A3 SHROOM2
PRRX1 KRT14 LRRC32 FOXC2 SULF1 ITGA8 SLC24A3 SRF POSTN VCL TIMP3 GAS2L1 POFUT1 ZSCAN26 TRIOBP TMEM14A TUBB GALNT1 PLSCR3 DDAH2 SERPINH1 MVD ITGA5 HOMER3 RAB2A
PPP1R11 SUN2 BRD4 PLA2G2D PCYT1A PLCB1 ARHGEF17 THY1 GPR176 NEK11 CPA3 KIAA0513 KCNK2 CACNA2D3 FAM110B CNN1 NGF OTULINL AGTR1 CREB3L1 NKX2-5 ANGPT1 TRIM62 COL6A3 FNDC4
RYK PTPN21 KCTD12 SSR1 BGN ARHGAP35 ATP2B4 AP2M1 SEC61A1 COBLL1 SORBS3 EHD2 COL6A1 EHD3 COL1A2 CUTA TNFRSF21 MEA1 DDR2 PDLIM2 POP1 MAPK7 FDFT1 ARFGEF1 TMEM109
PHF1 P3H3 EMILIN1 CYTL1 PRL KIRREL1 RAI1 TCF7L1 SCN3A COL13A1 PTGIS SHISAL1 CEMIP AMPH EN1 TBX3 ADM2 COL3A1 MMP16 CFL1 DIPK1A LRRC3 LMF2 PLPPR2 HYAL3
MAPK1 LTBP1 PDE10A DXO DYNC1LI1 RWDD2B ACTA2 STRN LEPROT GNA11 CAP1 FBLN1 MAPK8IP1 ZC2HC1A LPP DCTN1 TGFBR2 PPP2R5B ARPC4 GNG12 SYDE1 ENDOD1 ACTB CFH BDKRB1
ST6GALNAC5 SUGCT TMEM204 NIPAL2 RARB SLC39A2 ADAMTS2 NPTXR STK17B CXCL12 RGS5 KIF26B CCN3 INHBA KIF25 SHOX2 XPO7 PITPNB SQLE PTN TMEM43 RBPMS PITPNM1 MFAP2 PLXNA1
SDC2 C11orf68 RIN3 ATG9A ZNF358 RCAN2 SH3GL1 ARHGEF18 CDH11 CDC42EP1 DRAP1 SPECC1L PEX2 COLGALT1 GLIPR1 COL6A2 CAPZB DOK5 MAPRE2 TWSG1 ANO10 ATP2C1 ANK1 MN1 CRISPLD2
DCN ADRA2A TP53I11 LDB2 SEMA5A COL8A1 KCNE4 GPX7 BST1 FHL3 GAL3ST4 ACAT2 TMEM47 SLC12A8 WIZ DEPTOR ACTR2 EXTL3 AHDC1 SHARPIN RHOBTB2 SUSD5 FBXL7 NFIX RBFOX2
CNOT7 CHST2 ICMT TNS1 CADM1 GRINA BPNT2 HGSNAT TCTA TUBA1C NR2C2 SYNGR1 TPM4 CCDC92 MYL9 KRT85 AZIN1 LPXN SEC23A TNFRSF11B TRAF5 CAP2 SRPRB LUM CLIC1
KCTD20 ZNF532 LSG1 HTRA1 TMEM184B DSTNP2 PNPLA6 YWHAH FHL1 TTPAL SRR OXCT2 PCDH7 PIEZO2 SETBP1 PKNOX2 SAYSD1 CLSTN2 NLRP1 HAS2 CAPN5 NDNF CCDC15 PRR16 STK32B
ITGA10 B4GALNT1 EPHA5 LOC730101 C6orf15 PLEC SORBS2 TARS1 PIP5K1C EXT1 MYH9 BTN2A1 IL6ST RRBP1 CYB5R3 CALHM2 CALD1 RNF115 RERE COL1A1 GPAA1 SH3BGRL3 PTDSS1 MPRIP HSBP1
MBNL1 MCCC1 CDKN2C KIFC1 CALU RHOA FAR2 C11orf24 UGDH SEC31A LPAR1 RSU1 FKBP2 TAGLN PHTF1 NR1H2 MGAT1 CEP97 SECTM1 ILRUN DSTN HECTD3 PRDM11 NEU1 RANGAP1
SMAD7 POLR3D HDAC5 VIM SLC26A6 KRT17 ARSA MAGEC2 DACT1 TCN2 SCG5 HSPB6 GLT8D2 CORO2B ZC3H3 ZNF34 RNF19A DPYSL2 SSX1 TMEM158 BMP1 TXNL1 ENY2 SLC5A3 ZYX
RPS6KA2 BAG6 PPP1R14B SGCE FKBP10 SOCS5 CBY1 LRFN3 PRRC2A SEC13 TG PDIA5 PDLIM5 PRKCSH CKAP4 LAMC1 HDLBP BNIP3L PARP3 PDZRN3 PDE4A LRP5 IKBKB CDC25B GSK3B
DENND6B TKT RPN1 NME6 EHBP1L1 NAPG SLC6A6 MBTPS1 PDLIM7 RRP7A EHMT2 TRAM2 TP53 FLRT2 CDC42EP3 FZD7 ECM1 TPBG PFN1 P2RX2 MTMR2 ASH2L PLPP3 SMG6 STC2
NFYA STK38 NPR3 JCAD C14orf132 ARHGAP22 DPYSL4 CAMTA2 TLR4 INHBB WNT5B MTNAP1 PCDHGA3 GPATCH2 ACTR8 MIER2 TGFB1 ZFP36L2 DVL3 MTHFSD OXSR1 TIMM22 ACTR3 MYO9B SPOCK1
ZNF318 BTBD2 SLC25A1 NUDT3 CD2 TSLIG3A CHMP7 AVEN MYO10 HSPB1 MAPKAPK2 SRGN LARGE1 LIMS2 LIFR AGPAT1 DVL2 IL17RA LRRN3 TMEM39B YIPF3 RIPK1 MSMO1 ABCC10 ZNF580
IFI30 TMEM214 FOXF2 MTDH GUCY1A2 ATP1B3 AGFG2 NT5DC2 YWHAZ PTPN14 CSF1 IL4R CARS2 PLSCR4 MTCH1 PCDHGC3 ARHGAP25 MAP3K6 PRUNE2 PRSS21 HSPB7 ITGBL1 SPEG SLC12A6 PHTF2
ANXA6 CYTIP TMED1 COL7A1 SH3BP1 DCLRE1B ABCF3 VGLL3 FOXM1 UTRN KLHDC3 GEM CERK BORCS6 IL1R1 HMGCS1 FAM89B DHCR7 ACLY LSS LGALS1 ERCC2 NCDN ARHGAP10 CMTR1
PRKAR2A NRAS ELOVL1 APOBEC3C TEAD3 LSM1 BCAP29 EIF4G1 MYDGF TPGS2 BACE1 SH3GLB1 UBE4B CDC5L

Low expression (670):
CBX7, VPS11, COQ4, KCNJ14, TBP, CEP83, GOLPH3L, MFSD11, RPL6, EIF3M, ADCK2, SLC35F2, PLAGL2, RPS17, MYO5C, COX5A, KDM3A, FCGBP, TXNL4B, FGFR4, CYP3A4, PARG, NELFA, PNPO, ZCCHC8,
IGBP1, ACAD8, AUH, KAT8, SNN, TMEM183A, CREG1, TRAPPC10, ABCD4, NT5C, ETFA, STAP2, GSTM5, MYH11, COX7C, L2HGDH, SULT1A2, PMPCA, MAP3K9, IL15RA, IFT122, PAN2, PLA2G4C, HEXIM1, NDUFAB1,
RPS14P3, KCTD15, NACA4P, B3GNT4, BTBD1, MOAP1, HAGH, ERBIN, RPS27A, COQ9, PSMA1, TRAP1, RPL26L1, RACK1, RPLP2, PIAS1, EIF3K, PTP4A1, KHDC4, RBMX2, PPP1CB, POLR1B, RPH3AL, RPL23AP32, PTPRU,
HDAC3, LAS1L, NOL3, TIMM10B, COX5B, STK26, RXYLT1, ARHGEF3, ZIM2, TIPRL, SPTSSA, REV1, TAF7, CDK5RAP3, PRPF39, LONRF3, PTRH2, SHLD2, CETN3, PIK3C2B, MAPK9, RPL4, LEMD3, EP400, RPUSD2,
ANXA2P1, PFDN5, UQCC1, STAG3L4, CNNM1, RPS3A, TTF1, BCORL1, NUBP1, TOB1, ZNF185, GSTZ1, KYAT1, RPS15A, PHB1, RBM26, MAEA, GPRC5C, COX7B, HNRNPA3, ZNF391, ARPC3, RPL35, TRAPPC13, PARP6,
BTF3, PLEKHO2, TEC, NDUFC1, MACROH2A2, TUBGCP5, RPS26, IQCK, COX11, RPS14, KDM6A, ZBTB24, AFG2B, TIMM17B, ORC4, ZNF337, ZFAND6, THUMPD1, PGS1, UBE2D2, ADPGK, TEX28, CCNC, MTMR1, USP7,
FBXO11, SORD, SSR4, GPATCH8, SLC35F6, RBM12, ELOB, SPG11, C11orf21, SSBP1, ATP5ME, INO80D, MSX1, INPP5E, RNF44, SLC68A1, ATP6V1G1, LAMTOR2, UNG, RPS24, IFT140, MRPL28, WDR4, ZDHHC11, VBP1,
RRN3, RPAP2, LIPT1, ZCCHC10, REST, HSD17B1, PPP2CA, ATP5MJ, RSL24D1, TSC1, RPLP1, COX7A2, EIF3J, RMND5B, RPS19, HECTD4, ATP5PD, CXCL3, ZNF263, ZNF195, TTN, APOOL, TRIM45, HSF2, TUBA4B,
GRPR, ATP6V0E2, HMG20A, NDUFS3, MAP2K5, NPFFR1, CAMKK2, ACP6, ZNF638, CHRNG, ANAPC10, NDUFA2, FKBP15, NUP42, NRG2, PPP2R3B, GOT2, RPS25, C1orf50, LCAT, ELN, WDR43, ZNF12, KLHL35, UBE2D4,
FJX1, TPD52, ADTRP, CEND1, CLPX, HBZ, NT5C2, OPLAH, PRELID3B, MSANTD2, RAPGEFL1, RWDD3, CNNM3, OTUD4, TBK1, TMEM120B, CIAO2B, LRP2BP, SUCLG2, ACTL8, HPN, LAMC3, SNX11, PMS2P2, SPINK4,
PHB2, UPK3B, OLA1, ISOC1, LMTK2, SART3, RPL27, KBTBD11, ARAF, NIPA2, NPEPPS, GNPTAB, ATP5MG, GGA3, RPL7A, LPAR2, EPS15, C12orf43, APOC4, PCGF2, PAM16, TOM1L1, PPOX, POLR2D, GFOD3P,
LARS1, SLC12A7, MNX1, PILRA, ZNHIT3, TMEM134, MAN2A2, CR2, UGGT2, SH3BP2, EBP, CNOT1, TBC1D29P, YEATS4, YIPF6, NDUFA1, PGK1, IRF7, NFYB, NOL11, DIABLO, DARS1, ZSCAN32, AHCYL2, RPS8,
GMIP, HDHD3, SEC11A, NLK, FCGRT, OR2J3, DYNC2LI1, COX6A1, SLC19A2, MMD, CNPY2, DLX4, LUC7L3, CD34, KARS1, TMBIM4, NHERF1, VDAC1, RPS16, RPL23, CCDC93, AP3S2, ALPG, RPLP0, CRYL1,
PCMTD2, NDUFAF4, FBXO21, PPP1CC, RPL34, SYNGR2, IPO7, GABARAPL1, ZFYVE16, CCDC59, GOLGA8H, FRAT1, CYP1A2, RPS4X, APBB3, CRIP1, COL9A2, NAA16, SLIRP, INTS11, MID2, KHK, CIAO1, ZNF629, SMNDC1,
DDX11, GATD3, PDPK1, SCRT1, CIAPIN1, ZNF79, UCP2, ALDH6A1, RNASEH2B, ZBTB5, MEGF9, CNOT2, RPL23A, GCA, FMNL1, PSMA4, RAD51C, RPL18, MTRF1, TGFBRAP1, FEM1B, CUZD1, TDRD12, GSTT2, TMEM94,
MZT2B, ENO3, DYRK1B, YBX3, AP1G2, BSPRY, NDRG4, SEMA4D, ACACB, TTC9, PDE8B, RPS27, SYF2, TIMM9, PSMB10, RBM41, ARHGAP19, OSBPL9, METTL17, DYNC2I1, ARGLU1, E2F6, MDN1, CBX3, SMAD5-AS1,
NEIL1, ATP5PF, MRPL22, RPAP1, ARPC5L, ODR4, MAPKAPK5, FFAR2, BRAP, MOCS3, SAP30BP, NBEAL2, WDR73, TLE1, NECAP1, TBCA, PARD6A, ERICH1, F11R, ELP1, EOLA1, TCL1B, UQCRC2, RPL15, TRMT11,
GUSB, ABI1, FDXR, SALL2, NDUFA10, ATG12, WDR44, POLR3G, MAPKAPK5-AS1, DAP3, ELAVL4, PSPC1, RPS13, PPP1R26, KIAA1654, TRAF4, ATAD2B, LENEP, NHLRC2, ZMYND8, WAPL, COX6B1, KIR3DL3, MED7, NFX1,
ADAMTS9, TSPAN13, PDSS2, SEPHS2, DUSP11, FASTKD1, KRAS, BAZ2B, TMEM38B, CSNK2A2, ZC3H15, CELP, AP1AR, MRPS2, RRP1B, SLC22A17, HSD3B2, MED13, STRN3, KPLCE, NFATC2IP, MAP2K1, NAA35, NPY4R, SH3GL3,
NUDT2, GIN1, ADCY2, PDGFD, RMND1, IFT27, CCL19, SP2, TOMM20, FANCL, RPL9, RPL37, GLUL, TFAM, NOAZFP, GTF3C5, DTX2P1-UPK3BP1-PMS2P11, DMXL2, CD1C, SAG, DCLRE1A, DKFZP586I1420, INF2, SELENBP1, CCNJ,
TTC13, SLC67A1-AS, DUSP22, RHOD, BARX2, TCERG1, RCBTB1, ZNF202, RGS11, RPL31, HBS1L, NAP1L1, NUDT11, TAF4, GHITM, HAUS7, FGF6, SLC9A2, SURF1, BTG2, CSPG5, RNF4, COG2, RAP2C, NSA2,
GRPEL1, ZSCAN5A, RAB11A, LARP4, RPS23, SINHCAF, PMPCB, CXADR, EFR3B, STAMBP, SNX2, GAK, XK, SLC35E3, MRPL46, MSRB2, FIG4, PMS2P3, CAAP1, GPR107, TM9SF3, ATF1, RPL36A, DDX41, LAP3,
UTP18, ABCC1, OCRL, UGT8, BAG1, TMEM62, ATP5F1E, RBM12B-AS1, PRMT3, PRKAB1, ATP1A3, COIL, ITPK1, CELSR1, RNF111, RNF38, RRN3P1, NSUN5, NDUFA7, NDUFB8, TLK1, MTIF2, MRPL20, HSPA4, ANP32A,
OAS3, CYCS, E2F5, AVPI1, SPATA2L, TRMO, SLC35D2, PSMB3, REPIN1, CERT1, VAPB, SLC1A3, WDR45B, CARHSP1, TBCD, ARFGAP2, DAPP1, GMCL1, EAPP, VPS33B, CHPT1, BPTF, RPL36AL, TFB1M, PIK3CB,
CPB2, FPR3, EEF1B2, RLIG1, SEC23B, ZNF142, SELL, FLNB, TRAPPC2L, NDUFB11, DNAAF11, RPL13A, HAUS2, ALDH2, NUP37, DCAF8, GCC2, VDAC2, TMEM208, LRPPRC, ECH1, SP3P, DDX42, FAN1, DDX47,
HSD17B10, PRDM16, AP4S1, VPS35, TIGAR, NUP58, SON, NFYC, DIS3, KLHL29, PCBP2, IRS2, HOXD10, UQCRQ, TTI1, ZNF354A, ZNF862, DNASE1L2, TGDS, TSFM, FBXO38, CAND1, RPIA, YIPF4, EIF4E,
LEPR, H3C8, MTG1, SLC25A4, CNOT6, VAMP5, MZT2A, FOXE3, PSMB1, HSPA9, ADAM22, KLRB1, CBR4, PNP, LY9, SMAP1, NUP210, HNF4A, PAPOLG, UBE3A
